# PMC7204005 F3

Organism: Homo sapiens
Source: Enrichr library PFOCR Pathways 2023
Set type: genes read from a pathway figure of a published paper
Resource: https://pfocr.wikipathways.org/

Genes (19):
ARAF, BCL2, BRAF, CDC42, ELK1, GRB2, HSF1, JUN, MAPKAPK2, MPL, MYC, OSM, RAC1, RAF1, SRC, TNF, TRADD, TRAF2, TRAF6

Study: PMC7204005
